Organism: Homo sapiens
Source: Harmonizome dataset PFOCR Pathway Figure Associations 2023
Set type: pathway

Genes (14):
E2F2 CDK2 E2F3 E2F4 CDK4 E2F1 BCL2 ABL1 BAX ATM MDM2 E2F5 CDK6 E2F6

Set: PMC155294__F4
Representation of the cell cycle control pathway within TIGR Orthologous Gene Alignment (TOGA) (Pathway Figure Optical Character Recognition, )
Study: PMC155294
Link: https://pfocr.wikipathways.org/figures/PMC155294__F4.html
